# regulation of sodium-dependent phosphate transport

Organism: Mus musculus
Source: Gene Ontology annotations
Aspect: biological process
Evidence codes: ISO sequence orthology

Any process that modulates the frequency, rate or extent of sodium-dependent phosphate transport.

Genes annotated directly (1):
- Stc2 (stanniocalcin 2): acts upstream of or within, ISO

Further genes annotated to more specific terms (4):
Slc34a1 Sfrp4 Atf4 Cebpb

Identifier: GO:2000118
Parent terms: is a regulation of phosphate transport
Regulates: regulates sodium-dependent phosphate transport
Child terms with annotated genes: negative regulation of sodium-dependent phosphate transport (1); positive regulation of sodium-dependent phosphate transport (3)
